# Developmental Disabilities

Organism: Homo sapiens
Source: Harmonizome dataset HuGE Navigator Gene-Phenotype Associations
Set type: phenotype
Association: gene-phenotype associations by automated GWAS curation
Measurement: genetic association by text-mining

Disorders in which there is a delay in development based on that expected for a given age level or stage of development. These impairments or disabilities originate before age 18, may be expected to continue indefinitely, and constitute a substantial impairment. Biological and nonbiological factors are involved in these disorders. (From American Psychiatric Glossary, 6th ed) (Experimental Factor Ontology, EFO_0003852)

Genes (50):
- SLC6A4 (solute carrier family 6 member 4)
- TUBGCP5 (tubulin gamma complex component 5)
- SOS1 (SOS Ras/Rac guanine nucleotide exchange factor 1)
- RAF1 (Raf-1 proto-oncogene, serine/threonine kinase)
- CHRM2 (cholinergic receptor muscarinic 2)
- NRXN1 (neurexin 1)
- FGF9 (fibroblast growth factor 9)
- LOC349160 (uncharacterized LOC349160)
- PCSK5 (proprotein convertase subtilisin/kexin type 5)
- PTEN (phosphatase and tensin homolog)
- GRIN3A (glutamate ionotropic receptor NMDA type subunit 3A)
- SMG6 (SMG6 nonsense mediated mRNA decay factor)
- HRAS (HRas proto-oncogene, GTPase)
- CCR5 (C-C motif chemokine receptor 5)
- APOE (apolipoprotein E)
- DRD4 (dopamine receptor D4)
- NIPA2 (NIPA magnesium transporter 2)
- MECP2 (methyl-CpG binding protein 2)
- FGD1 (FYVE, RhoGEF and PH domain containing 1)
- NSD1 (nuclear receptor binding SET domain protein 1)
- ZMYND11 (zinc finger MYND-type containing 11)
- MAOA (monoamine oxidase A)
- PTPN11 (protein tyrosine phosphatase non-receptor type 11)
- CYFIP1 (cytoplasmic FMR1 interacting protein 1)
- MYH11 (myosin heavy chain 11)
- IL6 (interleukin 6)
- RNPS1 (RNA binding protein with serine rich domain 1)
- MTHFR (methylenetetrahydrofolate reductase)
- ABCC6 (ATP binding cassette subfamily C member 6)
- KRAS (KRas proto-oncogene, GTPase)
- SETBP1 (SET binding protein 1)
- GRM7 (glutamate metabotropic receptor 7)
- KCNJ3 (potassium inwardly rectifying channel subfamily J member 3)
- PTGS2 (prostaglandin-endoperoxide synthase 2)
- LGALS8 (galectin 8)
- SLC6A3 (solute carrier family 6 member 3)
- EIF4A3 (eukaryotic translation initiation factor 4A3)
- NIPA1 (NIPA magnesium transporter 1)
- MAP2K1 (mitogen-activated protein kinase kinase 1)
- FOXP1 (forkhead box P1)
- NDE1 (nudE neurodevelopment protein 1)
- ESCO2 (establishment of sister chromatid cohesion N-acetyltransferase 2)
- UPF3A (UPF3A regulator of nonsense mediated mRNA decay)
- CDKL5 (cyclin dependent kinase like 5)
- TBR1 (T-box brain transcription factor 1)
- BRAF (B-Raf proto-oncogene, serine/threonine kinase)
- VIP (vasoactive intestinal peptide)
- EP300 (EP300 lysine acetyltransferase)
- STX1A (syntaxin 1A)
- ABCC1 (ATP binding cassette subfamily C member 1 (ABCC1 blood group))
